Gene list: TERT/WNT Activation in Cancer
Species: Homo sapiens
Database: Enrichr library Elsevier Pathway Collection
Set type: genes taking part in a curated pathway
Resource: http://www.transgene.ru/disease-pathways/

Genes (23):
- APC (APC regulator of Wnt signaling pathway)
- AXIN1 (axin 1)
- CCND1 (cyclin D1)
- CSNK1A1 (casein kinase 1 alpha 1)
- CSNK2A1 (casein kinase 2 alpha 1)
- CTNNB1 (catenin beta 1)
- DVL1 (dishevelled segment polarity protein 1)
- DVL2 (dishevelled segment polarity protein 2)
- DVL3 (dishevelled segment polarity protein 3)
- FRAT1 (FRAT regulator of Wnt signaling pathway 1)
- GNL3 (G protein nucleolar 3)
- GNL3L (G protein nucleolar 3 like)
- GSK3B (glycogen synthase kinase 3 beta)
- KLF4 (KLF transcription factor 4)
- LEF1 (lymphoid enhancer binding factor 1)
- LRP5 (LDL receptor related protein 5)
- LRP6 (LDL receptor related protein 6)
- MYC (MYC proto-oncogene, bHLH transcription factor)
- SMARCA4 (SWI/SNF related BAF chromatin remodeling complex subunit ATPase 4)
- SNAI1 (snail family transcriptional repressor 1)
- TCF4 (transcription factor 4)
- TERT (telomerase reverse transcriptase)
- VIM (vimentin)
